# Rh deficiency syndrome

Organism: Mus musculus
Source: Alliance of Genome Resources disease annotations
Evidence codes: IEA electronic annotation

A hemolytic anemia that is characterized by deficiency of Rh antigens, has material basis in homozygous or compound heterozygous mutation in the RHAG gene on chromosome 6p12.

Associated genes (1):
- Rhag (Rh associated glycoprotein): implicated via orthology, IEA based on RHAG (Hsa)

Identifier: DOID:0050641
Synonyms: RH-mod syndrome; RHN; Rh-null disease; RH-NULL HEMOLYTIC ANEMIA, REGULATOR TYPE; Rh-null, regulator type; Rh-null syndrome
Parent terms: is a syndrome; is a hemolytic anemia
